microRNA set: protein kinase C activity
Species: Homo sapiens
Database: miEAA, miRPathDB GO Molecular function mature

microRNAs (4):
hsa-miR-26a-2-3p, hsa-miR-26a-1-3p, hsa-let-7c-3p, hsa-miR-6826-5p
